Organism: Sus scrofa
Source: Gene Ontology annotations
Aspect: molecular function
Evidence codes: IEA electronic annotation; ISS sequence or structural similarity

Genes annotated directly (2):
- HSP90AA1 (heat shock protein 90 alpha family class A member 1): enables, ISS
- ACTB (actin beta): enables, IEA

Further genes annotated to more specific terms (2):
- ATP2B4 (ATPase plasma membrane Ca2+ transporting 4)
- DDAH1 (dimethylarginine dimethylaminohydrolase 1)

GO term: nitric-oxide synthase regulator activity
Binds to and modulates the activity of nitric oxide synthase.
Identifier: GO:0030235
Synonyms: nitric oxide synthase regulator activity
Parent terms: is a enzyme regulator activity
Child terms with annotated genes: nitric-oxide synthase inhibitor activity (2)
